Disease: Corneal Dystrophy, Juvenile Epithelial of Meesmann
Species: Homo sapiens
Database: DisGeNET, all sources
UMLS: C0339277
Class: Congenital Abnormality

Score 0.3 or more (2):
KRT12, KRT3

Score 0.1 to 0.3 (1):
TGFBI

Score below 0.1, mostly text-mined (6):
SECTM1, CAT, IL6, IL10, MUC1, MLYCD
